# WAY-296511

Organism: Homo sapiens
Source: Probes & Drugs

Targets (16):
- ALDH1A1 (aldehyde dehydrogenase 1 family member A1): biochemical pActivity 5.05
- ALOX12 (arachidonate 12-lipoxygenase, 12S type): biochemical pActivity 5.55
- ALOX15 (arachidonate 15-lipoxygenase): biochemical pActivity 4.6
- FFP: biochemical pActivity 4.65
- FTL (ferritin light chain): biochemical pActivity 4.35
- GAA (alpha glucosidase): biochemical pActivity 4.6
- HSD17B10 (hydroxysteroid 17-beta dehydrogenase 10): biochemical pActivity 4.4
- KDM4E (lysine demethylase 4E): biochemical pActivity 4.5
- KMT2A (lysine methyltransferase 2A): biochemical pActivity 4.4
- L3MBTL1 (L3MBTL histone methyl-lysine binding protein 1): biochemical pActivity 4.75
- MAPT (microtubule associated protein tau): biochemical pActivity 4.8
- MEN1 (menin 1): biochemical pActivity 4.4
- PTPN11 (protein tyrosine phosphatase non-receptor type 11): biochemical pActivity 4.95
- RECQL (RecQ like helicase): biochemical pActivity 4.45
- TGR: biochemical pActivity 4.55
- USP2 (ubiquitin specific peptidase 2): biochemical pActivity 4.55
